Transcription factor: Etv2 (ets variant 2)
Organism: Mus musculus
Source: TFLink, small- and large-scale evidence

Targets (641):
1700010I14Rik, 2410002F23Rik, 2810021J22Rik, 4933427D14Rik, AA474408, Abcd1, Abcf1, Abhd4, Acbd5, Accs, Aco2, Actb, Adam17, Adprm, Aggf1, Aim2, Akap13, Alg12, Amz2, Ankhd1, Ankrd24, Ap1b1, Ap2a1, Ap2b1, Ap4m1,
Apold1, Appl2, Arap3, Arb2a, Arhgap1, Arhgap27, Arih2, Arl15, Armc7, Arpc2, Arpc4, Asb6, Aste1, Atg16l1, Atp1b3, Atp6v0d1, Atp6v1g2, Atxn7l1, AU040320, Aurka, Avl9, Bag1, Bbs4, BC035044, Bcap31,
Bcl2l1, Bcl6b, Bet1l, Birc6, Bnip3l, Bola2, Brix1, Btf3, Cacybp, Cage1, Calm1, Calm2, Calm3, Camkmt, Cant1, Cap1, Caprin2, Carf, Cass4, Catsperg1, Ccar2, Ccdc181, Ccdc51, Ccdc9, Ccnl1,
Cdh5, Cdk1, Cdk12, Cdk20, Cdk7, Cds2, Cdt1, Cebpz, Cep19, Cep41, Cfap45, Cfap57, Cfap97d1, Champ1, Chd9, Chmp5, Chpf, Ciao2b, Clca2, Clic1, Clint1, Clta, Cltc, Cnbd2, Cnot10,
Cnr2, Cnrip1, Coa5, Cog2, Cog8, Col11a2, Commd5, Copa, Cops7a, Cox17, Cptp, Cracr2b, Creb3, Creld2, Crem, Crip2, Cript, Crlf3, Csnk1g1, Cstf1, Ctla2b, Ctsh, Cyb5d2, Dad1, Dapk3,
Dbnl, Dbt, Dcaf13, Ddx18, Ddx19b, Ddx21, Ddx46, Dele1, Dguok, Dhx36, Dhx9, Diaph1, Dnai4, Dnajb6, Dnajc25, Dok4, Dph3, Dpm1, Dpm3, Dtymk, Dusp3, Dusp6, Dynlrb2, E2f4, Eaf1,
Eapp, Ebna1bp2, Efcab7, Egfl7, Eif5a, Elavl1, Elf2, Emc7, Ep400, Epha2, Ephb4, Epn1, Ercc3, Esam, Etv2, Etv6, Evi5, Exd2, Exoc1, Exoc2, Exoc3, Exoc3l, F2rl3, Fam110a, Fam124b,
Fam204a, Fam32a, Fbxl12, Fbxl9, Fbxo22, Fbxo38, Fbxw2, Fdx2, Fdxr, Fem1a, Fen1, Fev, Fhit, Fkbp1a, Fli1, Flii, Fmc1, Fndc11, Foxa3, Fth1, Fubp3, Gabpb1, Gale, Gamt, Garin1b,
Gcc2, Ggnbp1, Ghdc, Git2, Glb1l, Gle1, Glrx5, Gm10941, Gm20458, Gm20503, Gm20661, Gm27029, Gm5447, Gmip, Gnpat, Gpatch2l, Grap, Grcc10, Grk5, Grpel2, Gtf2ird2, Gtf3c4, Gucd1, Hhex, Hibch,
Hjurp, Hmgxb3, Hnrnpf, Hsp90b1, Hyal2, Ica1, Id3, Idh3b, Ifnar1, Ift70a2, Igfbp4, Imp3, Ing4, Ints11, Ipo11, Isca1, Iscu, Isy1, Itgb1, Itgb3bp, Itpa, Itprid2, Itpripl2, Jak3, Junb,
Kat5, Kbtbd4, Kcne3, Kcnk2, Kdm5a, Keap1, Khdc4, Kif3b, Klhl20, Klhl6, Kpnb1, Kti12, Lamtor1, Lfng, Lhfpl7, Llph, Lmna, Lmo2, Lpp, Lrrc41, Lrrc75a, Lrrc8a, Lsm5, Lyrm2, Lyset,
M6pr, Mapk1ip1l, Maskbp3, Mcl1, Mcm7, Mcm8, Mcrs1, Med10, Med11, Med17, Med18, Med30, Med7, Mef2c, Mesd, Mettl3, Mettl6, Mff, Mgat2, Midn, Mier1, Mmgt2, Moap1, Mob3c, Mocs3,
Mogs, Mon1b, Morn1, Mplkip, Mroh8, Mrpl1, Mrpl52, Mrpl57, Mrps16, Mrps18b, Mterf3, Mttp, Mus81, Myct1, Myl12a, Myl12b, Mysm1, Nat8f1, Ncbp2, Ncbp2as2, Ncdn, Nckap1, Ncstn, Ndufaf7, Ndufb9,
Ndufs3, Necap2, Nek11, Nelfb, Nelfe, Nfkbil1, Nfx1, Nfya, Ngrn, Nip7, Nkapd1, Nkiras1, Nmbr, Noazfp, Noc3l, Nol6, Nosip, Nsrp1, Nsun5, Nufip2, Nup107, Nup214, Oard1, Ocel1, Orc5,
Ovca2, Oxnad1, P4hb, Pak1ip1, Park7, Parp3, Pcdh12, Pced1a, Pdcd2, Pde4b, Pex12, Pex6, Pf4, Phf5a, Picalm, Pigf, Pigm, Pigx, Pih1d2, Pik3ca, Pik3r2, Pin1, Plau, Pofut2, Polr1c,
Pomp, Pop7, Ppan, Ppib, Ppid, Ppm1g, Ppp1r10, Ppp1r11, Ppp2r3d, Ppp4c, Pramel12, Prdm4, Prepl, Prex1, Prkab1, Prkag1, Prkar1a, Prpf19, Prrg2, Psen1, Psma6, Psmd12, Psmd2, Ptdss1, Ptges3l,
Pum3, Qng1, Rab13, Rac1, Rad1, Rapgef3, Rapgef6, Rars1, Rasgrp3, Rasip1, Rbsn, Rchy1, Rer1, Rgs3, Rhoj, Ric8a, Rnaseh2b, Rnf216, Rnpc3, Rpl11, Rpl15, Rpl27, Rpl34, Rpl36, Rpl36a,
Rpl37, Rpl6, Rpn2, Rps17, Rps19, Rps27, Rps3, Rps6, Rps6ka2, Rpsa, Rraga, Rrp9, Rundc1, Sart3, Sbno2, Sco1, Scrib, Sde2, Sec23ip, Sec24c, Sec31a, Secisbp2, Sema6b, Septin10, Serinc5,
Serpinf1, Sfr1, Sh3bp5, Sh3tc1, Shc1, Shoc2, Shroom3, Sirt6, Ska3, Skic2, Slc13a1, Slc15a4, Slc25a32, Slc38a10, Slc39a13, Slc43a2, Slc61a1, Slc9a8, Slx1b, Slx9, Smg7, Snrpb, Snrpd3, Snrpe, Snx11,
Sowahc, Sox17, Sox9, Sp2, Spi1, Spink10, Spopl, Sptlc2, Spty2d1, Srd5a3, Srsf7, Ssbp1, Ssmem1, St6galnac3, Stat6, Stk11ip, Stk16, Stk4, Stk40, Stpg2, Sugct, Susd1, Sympk, Synj2bp, Sys1,
Tada3, Taf12, Tank, Tatdn1, Tbc1d15, Tbkbp1, Tbpl1, Tbrg4, Tcea1, Tek, Tex10, Tfam, Tgfbr2, Tgif2, Thap1, Thap2, Thg1l, Thumpd3, Tial1, Tjp1, Tln1, Tlnrd1, Tm9sf2, Tma7, Tmem126a,
Tmem131l, Tmem144, Tmem154, Tmem198, Tmem208, Tmem209, Tmem229b, Tmem258, Tmem94, Tnfrsf9, Tnpo3, Tns2, Top3b, Topbp1, Tor4a, Tpm3, Tprg1l, Tprkb, Traf7, Trappc14, Trappc6b, Trib1, Trim41, Trip12, Trip4,
Trmo, Trmt10a, Trmt11, Trmt6, Trpm8, Tsr1, Tssk6, Tstd3, Ttc1, Ttc39d, Ttc9c, Ttll1, Ttpal, Ttyh3, Tufm, Tusc3, Txndc17, Txndc5, Txnip, Uba2, Uba7, Ubac2, Ube2f, Ube2j2, Ube3c,
Ubl5, Ublcp1, Ufm1, Ulk4, Unc50, Uqcrh, Urm1, Use1, Usf1, Uso1, Usp28, Usp45, Usp8, Utp3, Vamp3, Vpreb1a, Vps16, Vps4b, Vta1, Vwf, Washc1, Wdfy2, Wdr11, Wdr12, Wdr73,
Wdr89, Wipi2, Wnt3, Wrap53, Yipf3, Ypel3, Ythdf3, Ywhab, Ywhaz, Zbtb17, Zbtb45, Zbtb9, Zc3h15, Zc3hav1, Zcchc9, Zfc3h1, Zfp105, Zfp110, Zfp113, Zfp143, Zfp24, Zfp384, Zfp407, Zfp408, Zfp512,
Zfp558, Zfp568, Zfp57, Zfp58, Zfp622, Zfp623, Zfp658, Zfp687, Zfp7, Zfp787, Zfp865, Zfp93, Zhx3, Zranb2, Zswim8, Zzef1
